troponin T binding
Rattus norvegicus, Gene Ontology annotations

Binding to troponin T, the tropomyosin-binding subunit of the troponin complex.

Identifier: GO:0031014
Parent terms: is a cytoskeletal protein binding
Aspect: molecular function
Evidence codes: IBA biological aspect of ancestor; IDA direct assay; IEA electronic annotation; ISO sequence orthology; NAS non-traceable author statement

Genes annotated directly (5):
- Tnnc1 (troponin C1, slow skeletal and cardiac type): enables, ISO
- Tnni2 (troponin I2, fast skeletal type): enables, ISO
- Tnni3 (troponin I3, cardiac type): enables, IEA; ISO
- Tnnt1 (troponin T1, slow skeletal type): enables, IDA PMID:15788488; IBA
- Tnnt3 (troponin T3, fast skeletal type): enables, NAS PMID:16192301
